adult heart development (GO:0007512)
Drosophila melanogaster, FlyEnrichr library GO Biological Process GeneRIF Predicted zscore

Set type: genes predicted for the term from their co-expression with genes already linked to it

Genes (37):
- hang (hangover)
- Nup358 (Nucleoporin 358kD)
- Rok (Rho kinase)
- Mi-2 (Mi-2)
- Spc105R (Spc105-related)
- wts (warts)
- bin3 (bicoid-interacting protein 3)
- dap (dacapo)
- skd (skuld)
- S (Star)
- E(bx) (Enhancer of bithorax)
- Cenp-C (Centromeric protein-C)
- mnb (minibrain)
- Tollo (tollo)
- zld (zelda)
- PDZ-GEF (PDZ domain-containing guanine nucleotide exchange factor)
- fs(1)h (female sterile (1) homeotic)
- chm (chameau)
- chif (chiffon)
- Ino80 (INO80 complex subunit)
- stg (string)
- da (daughterless)
- pon (partner of numb)
- nito (spenito)
- Polr2A (RNA polymerase II subunit A)
- Nup153 (Nucleoporin 153kD)
- jub (Ajuba LIM protein)
- woc (without children)
- east (enhanced adult sensory threshold)
- Gug (Grunge)
- ttk (tramtrack)
- H (Hairless)
- dx (deltex)
- Set8 (SET domain containing 8)
- jumu (jumeau)
- jing (jing)
- pzg (putzig)
